Phenotype: Absent pubertal growth spurt
Species: Homo sapiens
Database: Human Phenotype Ontology gene annotations
Description: The abrupt and transient increase in the annual growth rate normally observed in adolescent individuals does not occur.
Identifier: HP:0031087
Synonyms: Absent adolescent growth spurt
Parent terms: is a Growth delay

Genes with this phenotype in their diseases (5):
- HACE1 (HECT domain and ankyrin repeat containing E3 ubiquitin protein ligase 1): Spastic paraplegia-severe developmental delay-epilepsy syndrome (ORPHA:464282, frequent)
- KDM6A (lysine demethylase 6A): Kabuki syndrome (ORPHA:2322, frequent)
- KMT2D (lysine methyltransferase 2D): Kabuki syndrome (ORPHA:2322, frequent)
- PCNA (proliferating cell nuclear antigen): ataxia-telangiectasia-like disorder 2 (OMIM:615919, 2/4); PCNA-related progressive neurodegenerative photosensitivity syndrome (ORPHA:438134, frequent)
- RMRP (RNA component of mitochondrial RNA processing endoribonuclease): cartilage-hair hypoplasia (OMIM:250250)
